# GOBP_REGULATION_OF_PROTEIN_TYROSINE_KINASE_ACTIVITY

Organism: Mus musculus
Source: MSigDB 2026.2.Mm, GO biological process

regulation of protein tyrosine kinase activity

Members (30):
Vps25 Gprc5a Egf Zfyve28 Wnt3a Cass4 Lilra5 Errfi1 Abi3 Rap2c Csf1r Ptk6 Itgb3 Dok7 Dvl2 Hsph1 Nedd9 Unc119 Reln Tsg101 Zgpat Socs5 Ggnbp2 Socs4 Hnf4a
Abi2 Srcin1 Chmp6 Abi1 Rap2b

Exact source: GO:0061097
